Organism: Xenopus tropicalis
Source: Gene Ontology annotations
Aspect: molecular function
Evidence codes: IBA biological aspect of ancestor

Genes annotated directly (1):
- gnao1 (G protein subunit alpha o1): enables, IBA

GO term: mu-type opioid receptor binding
Binding to a mu-type opioid receptor.
Identifier: GO:0031852
Parent terms: is a opioid receptor binding
